Organism: Homo sapiens
Source: miEAA, NPInter mature

microRNAs (61):
hsa-miR-301a-3p, hsa-miR-1972, hsa-miR-141-3p, hsa-miR-921, hsa-miR-124-3p, hsa-miR-320d, hsa-miR-103a-2-5p, hsa-miR-628-3p, hsa-miR-4295, hsa-miR-3157-5p, hsa-miR-30a-3p, hsa-miR-3142, hsa-miR-18a-3p, hsa-miR-3666, hsa-miR-545-3p, hsa-miR-1470, hsa-miR-6835-3p, hsa-miR-125b-2-3p, hsa-miR-506-3p, hsa-miR-93-3p, hsa-miR-30b-3p, hsa-miR-548p, hsa-miR-624-3p, hsa-miR-497-3p, hsa-miR-337-3p,
hsa-miR-30d-3p, hsa-miR-18b-3p, hsa-miR-320c, hsa-miR-96-3p, hsa-miR-200a-3p, hsa-miR-130b-3p, hsa-miR-373-3p, hsa-miR-301b-3p, hsa-miR-802, hsa-miR-1178-3p, hsa-miR-155-3p, hsa-miR-196a-3p, hsa-miR-616-3p, hsa-miR-509-3-5p, hsa-miR-452-3p, hsa-miR-320b, hsa-miR-614, hsa-miR-449b-3p, hsa-miR-30c-1-3p, hsa-miR-454-3p, hsa-miR-490-3p, hsa-miR-320a-3p, hsa-miR-509-3p, hsa-miR-517-5p, hsa-miR-26b-3p,
hsa-miR-130a-3p, hsa-miR-500a-3p, hsa-miR-153-3p, hsa-miR-186-3p, hsa-miR-26a-1-3p, hsa-miR-767-3p, hsa-miR-1276, hsa-miR-30e-3p, hsa-miR-107, hsa-miR-649, hsa-miR-302f

microRNA set: FAM104A
